# antennal lobe glomerulus DA1

Organism: Drosophila melanogaster
Source: FlyBase phenotype annotations (phenotypic class, or the anatomical structure affected)

Dorso-anterior glomerulus of the adult antennal lobe. It lies ventrolateral to glomerulus DL3 and lateral to glomerulus DL4. It is larger in males than females (Grabe et al, 2016).

Genes whose perturbation gives this phenotype (9):
- Atg1 (Autophagy-related 1): Atg1<3> (somatic clone) PMID:21589871
- CadN (Cadherin-N): CadN<M19> (somatic clone) PMID:15066265
- Chi (Chip): Chi<e5.5> PMID:17276922
- dati (datilografo): dati<KG02689> PMID:25291190
- drl (derailed): drl<R343> PMID:19369566
- Dscam1 (Down syndrome cell adhesion molecule 1): Dscam1<unspecified> (somatic clone) PMID:16474389
- fru (fruitless): fru<GAL4.P1.D> (adult stage, male) PMID:33326795; fru<Δtra> PMID:15935765
- mam (mastermind): mam<k1514> PMID:17220884
- tup (tailup): tup<isl-1> (somatic clone) PMID:17276922; tup<1> PMID:17276922

Identifier: FBbt:00003932
Synonyms: antennal glomerulus DA1
Parent terms: is a adult olfactory antennal lobe glomerulus
